Gene set: hsa-miR-301b
Species: Homo sapiens
Database: Harmonizome dataset TargetScan Predicted Conserved microRNA Targets
Link: http://www.targetscan.org/cgi-bin/targetscan/vert_70/targetscan.cgi?mirg=hsa-miR-301b
Set type: microRNA
Association: target gene-microRNA associations predicted using conserved miRNA seed sequences
Measurement: association by computational motif search

Genes (891):
SLAIN1, ZIC5, FRZB, GAREM1, LCORL, RAB5A, SECISBP2L, DSEL, MET, RTCA, MPHOSPH9, PSAP, LGALSL, PRKAA2, MBD2, LY75, ST18, SH3D19, MTMR10, SLC6A6, RAI2, TSC1, ACBD5, PAN3, ADAM12,
PIP4P2, IGSF3, MDM4, ADCY1, NPNT, USP13, UNC13A, SLMAP, SERINC3, SYBU, FOSL1, SEL1L3, UBE3B, RASA1, TMEM250, NSD3, CBFB, LCOR, UBE2D2, ENPP5, PURG, UBXN2B, MMGT1, PTPRG, WNK1,
LRRK2, HPRT1, ATXN1, TP53INP1, ZNF800, SNX2, CLIP1, JARID2, TOGARAM1, RPRD1A, SBF2, TRIM37, ARHGEF4, KCNA4, GJA1, ULK2, DYNLL2, STK33, TSHZ1, ZNF3, RBM17, EIF5A2, PDIK1L, FNBP1, SLC2A4RG,
CDV3, CYP2U1, CLCN5, CHST1, NUP133, TRIM2, ZNF711, VPS13D, FSTL5, BTG1, FOXF2, TGFBR2, SPEN, NR3C2, TET3, OTUD3, STIM2, SPART, DDX6, LONRF1, SDR42E1, PPARG, NRBF2, CALM2, SMARCD2,
CSMD1, RUNX3, IRF1, ESCO2, MAT2B, LCLAT1, ACSL1, PMEPA1, PPP2R1B, USP28, FBXO9, EOGT, WNT2B, PRUNE2, TRPC3, ABCE1, SNAP25, PTPN14, SKIDA1, DOCK3, FBXO48, MIGA1, CRACD, SMOC2, MB21D2,
DENND1A, CD69, RTN1, DNAJC16, RRAGD, IMPDH1, ACVR1, ZFYVE9, KMT2C, TMEM170B, HSPA8, NABP1, ANKIB1, PXDN, SPHK2, CCDC126, HIVEP2, ZNF609, CHMP3, EDA, AGO4, ST8SIA5, RAPGEF4, FAM43A, JAKMIP1,
MYBL1, SLC39A10, RNF103-CHMP3, BTBD7, ARHGAP12, MTMR9, BTBD3, HS3ST5, WDR20, TMEM63B, FXR1, RNF145, BMPR2, ZBTB18, CCNY, FZD6, INSIG1, CAPRIN2, ADGRB3, ADARB2, ATG16L1, TARDBP, ABRAXAS2, BPTF, MED12L,
TFCP2L1, MIER1, LRP12, ABHD3, NALF2, THOP1, HBS1L, PEX5L, SPOPL, ASXL2, NUDT10, IGF1, FAM107B, SOS2, MDFIC, EPHA10, PLEKHF2, TOM1L1, ELK3, CHMP4B, ZNF275, MID1IP1, CAMSAP2, CCT6A, NPAT,
NCOA1, TRERF1, PGM2L1, LDLRAD4, CDK2AP2, MSMO1, ERP44, TNFRSF1B, RNF216, PHF14, RELCH, BAG5, TENT5B, EREG, ARAP2, LRP2, CEP170, KIF13A, PHAX, SAR1B, NCKAP5, STIMATE, FRMD6, POU6F1, ACSL4,
UBAP2L, APPL1, ZCCHC14, ZBTB40, NME7, ARHGAP1, VGLL4, NAA30, PAK6, WNT10A, TBC1D8, MTMR6, DYNC1LI2, LRP8, RFX7, FYCO1, PHAF1, DPYSL2, CENPO, ITPRIPL2, SASH1, ENPP6, PPP1R15B, FIBIN, ARL6IP1,
ADAMTS18, PCDH15, MBD4, HOXA3, ZPLD1, SMCR8, B4GALT5, APCDD1, NIPA1, CASD1, BMP3, CRISPLD1, PIKFYVE, CHD5, SMOC1, IER3IP1, SESTD1, KLHL3, ARFIP1, WNT1, CDADC1, HOXC8, PCYOX1, NBEA, CYLD,
KLHDC8A, PLAA, PRKD3, NRP2, PHF3, SOX4, WDFY3, KLHL20, PLCL2, MAP3K20, RASD1, PSD, LYSMD3, EBF3, ZNF217, CAMTA1, TENT2, BRWD1, CHRM2, RBM25, ROBO2, DENND4C, SNX5, THSD7A, NPEPL1,
DLL1, JADE1, SLC25A32, UBFD1, EPC2, ZEB2, LDLR, ARID4B, PIGA, DCP2, NAP1L3, AKAP1, HABP4, RACGAP1, LDAF1, BTF3L4, E2F7, SLC44A1, UCP3, SGTB, AAK1, LRRTM2, TOM1L2, ZDHHC23, CCDC6,
BCL2L11, TGFA, SYT6, NPTN, SKP1, MECP2, SLC24A3, ZFPM2, TP63, ACVR1C, CEP120, ABCA1, PTPN4, NHLH2, TES, FBXW11, TNF, INHBB, LRIG1, EGR3, FAM234A, CEP55, TFDP2, QKI, RAP2C,
NRP1, ESR1, TAF4B, GDA, RPA2, SULF1, SPATA2, SHC3, SLC35D1, PPP6R2, TSPAN18, MFSD6, SNAPIN, PRICKLE2, TSC22D1, CYB5R4, CPEB3, MACIR, SLC25A44, LNPEP, DIP2A, CHIC1, PRKAA1, CEBPE, PDGFRA,
HECA, FASTK, CALB1, ITPR1, HBP1, CCDC71L, CCDC88A, SRSF7, CCSER2, ATP6V1B2, CDS1, GMFB, SNIP1, RNF38, IL6ST, RAB34, SPOCK1, USP48, CHST11, CLCN6, SLC13A2, GRB10, ERBIN, CD2AP, NCKIPSD,
SLC12A5, NOL4, POU3F2, VPS37A, ST8SIA3, RMND5A, WDR47, FAXC, TBXAS1, PHACTR2, POU4F1, PRKACB, FERMT2, ACBD3, MBNL1, CNOT7, GAP43, CXCL12, NEDD4L, PHF20, CIT, NEXMIF, MIGA2, CLTC, NRSN1,
FAM222A, WASL, MEX3D, EFR3A, NAA50, DCAF8, ING1, NOCT, PIK3C2A, RASGEF1A, GMNC, RBM20, STXBP5L, FBXO28, SMAD5, SAMTOR, CNIH1, NDEL1, PTGES3, TAFA1, YTHDF2, NEUROD1, SIK1, EIF4E3, HOMER1,
MAPK10, MTCL1, BLCAP, BMPR1B, DLG5, NPTX1, OSBPL6, MYT1, ZFYVE26, HOXD1, RNF2, GPATCH8, G3BP2, SOCS6, TESK2, UBE2D1, DEPDC1, ALG13, UXS1, DLC1, PELI1, IKZF4, PHF12, ADAMTS19, PLPBP,
HOXB3, FZD3, COX7A2L, SPIRE1, EGLN3, KLF13, RBM33, PCGF5, MAFB, ARX, ARHGEF26, USP47, STC1, MAST2, HECW2, MAPK1, MAP3K12, CPEB1, KIAA0319L, EPS15, RNF180, DEDD, FAM78A, SYT10, ZNF148,
TMOD1, HEG1, PCNX1, ERBB3, CMPK1, NCOA3, HES1, LRP1B, TMEM50B, VCPIP1, S1PR1, TMEM9B, TMEM167B, MLLT10, BAHD1, AKAP7, BHLHE41, ATP1A2, CHRNB2, AGFG1, BAZ1A, MEOX2, WDR1, VAV2, NEUROG1,
ATG14, TANC1, NEK9, MAP4, KLF11, EFNB2, GOLT1B, PRNP, LRP4, TAF4, RPS6KA2, KATNBL1, IGFBP5, CSNK1G1, PIP4P1, E2F2, KIAA1210, USP33, EMX2, VCF1, PITPNM2, PRR15, FBXO10, PPFIA2, PI4KA,
NIPA2, PDE5A, STAT3, USP6, MAP3K9, CSF1, SLC25A12, SETD7, CDKN1A, ENPP4, LMTK2, GPT2, LDLRAD3, MLLT6, QSER1, SLC10A3, RAB1A, EDN1, MAML3, ADGRF5, COL6A3, NHS, MED15, TNRC6B, HOXA5,
ITPKB, AKIRIN2, PPP6R1, AR, USP8, ANKRD12, SPRED1, MYB, TOB2, NHSL1, DCBLD2, N4BP1, HECTD1, ZFC3H1, PDE7B, MARK3, ZFP91, KIAA1191, REEP1, KIAA1217, NEURL1B, TIMP2, GCC2, GPCPD1, CNOT6,
SCARA3, SFMBT1, CLOCK, RALGPS1, PDK1, ATP13A3, PNRC1, TBPL1, VGLL3, TTYH3, PTP4A1, TACC1, BIRC6, SOX5, MPPED2, BBX, TMCC1, MAPRE3, KDM2A, GPR158, ZEB1, EXOC5, AFF3, TNRC6A, KBTBD8,
GPBP1, RASSF3, TGFBR1, ZBTB7B, WDR7, RO60, KLF3, INO80, SMIM13, MYO1D, ARFGEF1, LYSMD2, PXYLP1, HLF, PRR14L, RALGAPA2, SLC24A2, PTEN, ARHGAP24, PTPRM, NAV2, GGA1, ARL4A, STX12, PTGFRN,
ITGA11, ERC1, AGO1, PIK3IP1, RBSN, CNOT2, DNAJC3, MAP7, KMT5B, ERBB4, DCUN1D4, ZDHHC7, BHLHE40, TGOLN2, DENND10, FMR1, CAV2, FNDC4, TBL1XR1, TRIM3, TSPAN3, PAX6, DGKE, PRKAB1, SZRD1,
KCNH8, KIT, RXFP2, JMY, GRIK2, RND2, LMLN, SYNCRIP, OTX2, TXNIP, PTPRD, SIPA1L2, PLLP, ATP11A, SRSF2, ATG2B, MAPRE1, ROCK2, FUT9, RIMBP2, LRCH1, JCAD, RTKN, PCYT1B, ZCCHC24,
PANK3, PPP1R9A, ENDOD1, SOCS5, EPHB4, SOX21, TSPOAP1, CREB5, SPTY2D1, FAM13A, SIX4, STARD13, ATG4D, ZNF282, ARRDC3, CUL3, HOOK3, MYO10, NDRG2, UBN2, SHANK2, SUV39H1, GATAD2B, TBC1D12, ZFAND5,
PFKFB3, ENAH, DICER1, SYNM, SNPH, STX7, TSPYL2, CNR1, CTIF, MAGI1, CPEB4, ZNF652, ZMAT3, COG5, USP32, RALBP1, ARHGEF12, CPEB2, CCND3, DIP2C, MTMR12, ANKRD13C, SAMD8, ZBTB4, MAP3K14,
GGA2, STX6, FOXP1, GABRB2, SMAD4, SLC9A2, AGPAT3, CDK19, MYT1L, RAB14, SCML4, STK4, PTPRJ, ITPK1, RAB5B, ADCY2, RLIM, SNX27, DLG2, LRCH2, OCRL, EPB41L1, VPS37B, VSIG10, ANKRD52,
CREB1, ZDHHC2, MIB1, ZC3H12C, LPGAT1, DNAL1, LIMD2, ITGA4, NRARP, RIMKLA, MOB3B, PRR5L, PIANP, MBNL3, NFIB, LIN28A, NFIA, ZNF784, USP46, ZNF704, SUB1, RASAL1, LARP4B, FAT3, KCNK10,
SLF2, RAB9B, TNRC6C, TGFB2, RUNX1T1, TMEM151B, MAP4K4, MAF, COL19A1, SP1, ATXN7L1, FAM53B, S1PR2, FAM20B, BACH2, EPHA7, BRWD3, MXD1, KMT2A, ETNK1, PXMP4, ATP2B3, NUS1, GRK3, HCFC2,
PDE4D, SBNO1, SCML2, KCNJ10, ZNRF3, SLC2A1, RNPEPL1, ATP2B2, CC2D1B, MAML1, SH3PXD2A, PAFAH1B1, MDGA2, VANGL1, ITGB8, UHMK1, CHST15, MIER3, MTF1, DNM2, KLHL28, BCAT1, RNF41, RFT1, UBE2W,
KLHL15, MAP1B, MLEC, TCF4, DELE1, ANKRD28, ZNF518A, RBFOX2, KDM7A, CNOT6L, PTGR3, MAFG, XPO4, CANX, TPP1, ELL, SCRT1, TNPO1, VAPA, ATRN, WNK3, TANC2, TRPS1, RASSF2, KCNN3,
CDC73, SYT2, ARID5B, PPARGC1B, TEX261, TENM1, XIAP, ZBTB44, FMNL3, TAOK1, SERBP1, LRP6, NACC2, ARHGAP35, ARK2C, PPARGC1A
